Organism: Homo sapiens
Source: Enrichr library Rare Diseases AutoRIF Gene Lists
Set type: genes associated with a disease
Resource: https://amp.pharm.mssm.edu/geneshot/

Genes (33):
- C6orf15 (chromosome 6 open reading frame 15)
- CASP1 (caspase 1)
- CCHCR1 (coiled-coil alpha-helical rod protein 1)
- CDSN (corneodesmosin)
- CHST8 (carbohydrate sulfotransferase 8)
- CSTA (cystatin A)
- DSC1 (desmocollin 1)
- DSG1 (desmoglein 1)
- DSG2 (desmoglein 2)
- FES (FES proto-oncogene, tyrosine kinase)
- FLG (filaggrin)
- FLG2 (filaggrin 2)
- HCG22 (HLA complex group 22)
- IL18 (interleukin 18)
- ITCH (itchy E3 ubiquitin protein ligase)
- KRT14 (keratin 14)
- KRT5 (keratin 5)
- NTS (neurotensin)
- PALM (paralemmin)
- PSD (pleckstrin and Sec7 domain containing)
- PSORS1C1 (psoriasis susceptibility 1 candidate 1)
- PSORS1C2 (psoriasis susceptibility 1 candidate 2)
- S100A8 (S100 calcium binding protein A8)
- S100A9 (S100 calcium binding protein A9)
- SPINK5 (serine peptidase inhibitor Kazal type 5)
- SPINK6 (serine peptidase inhibitor Kazal type 6)
- SPINK9 (serine peptidase inhibitor Kazal type 9)
- ST14 (ST14 transmembrane serine protease matriptase)
- STAT5B (signal transducer and activator of transcription 5B)
- TCF19 (transcription factor 19)
- TGM5 (transglutaminase 5)
- TP63 (tumor protein p63)
- TSLP (thymic stromal lymphopoietin)

Set: Peeling skin syndrome
